Relations of Homo sapiens ZNF775 in MSigDB transcription factor motif sets, through Pathway Commons

ZNF775 has its expression controlled by ESRRA; HNF1A; LEF1; MAZ; NR3C1; PGR; RUNX2; SREBF1.